Organism: Homo sapiens
Source: miEAA, miRPathDB GO Biological process mature

microRNAs (1):
hsa-miR-595

microRNA set: regulation of ventricular cardiac muscle cell membrane depolarization
